microRNA set: RSBN1
Species: Homo sapiens
Database: miEAA, miRTarBase mature

microRNAs (57):
hsa-miR-1238-3p, hsa-miR-129-5p, hsa-miR-138-1-3p, hsa-miR-16-2-3p, hsa-miR-190a-3p, hsa-miR-192-5p, hsa-miR-195-3p, hsa-miR-2053, hsa-miR-218-5p, hsa-miR-25-3p, hsa-miR-3152-5p, hsa-miR-32-5p, hsa-miR-338-5p, hsa-miR-3529-3p, hsa-miR-363-3p, hsa-miR-367-3p, hsa-miR-3926, hsa-miR-3973, hsa-miR-410-3p, hsa-miR-4666b, hsa-miR-4774-3p, hsa-miR-5003-5p, hsa-miR-5011-3p, hsa-miR-548a-5p, hsa-miR-548ab,
hsa-miR-548ad-5p, hsa-miR-548ae-5p, hsa-miR-548ak, hsa-miR-548am-5p, hsa-miR-548ap-5p, hsa-miR-548aq-5p, hsa-miR-548ar-5p, hsa-miR-548as-5p, hsa-miR-548au-5p, hsa-miR-548ay-5p, hsa-miR-548b-5p, hsa-miR-548bb-5p, hsa-miR-548c-5p, hsa-miR-548d-5p, hsa-miR-548h-5p, hsa-miR-548i, hsa-miR-548j-5p, hsa-miR-548o-5p, hsa-miR-548s, hsa-miR-548w, hsa-miR-548y, hsa-miR-552-5p, hsa-miR-559, hsa-miR-569, hsa-miR-6083,
hsa-miR-643, hsa-miR-670-3p, hsa-miR-6780a-3p, hsa-miR-6881-3p, hsa-miR-7111-3p, hsa-miR-92a-3p, hsa-miR-92b-3p
